Organism: Homo sapiens
Source: Harmonizome
Gene-phenotype associations sourced from curated repositories, GWAS catalogues, animal models and the scientific literature

ERCC6, ERCC8, NALCN, RECQL4 (Slender Nose)
BSCL2, FOXP2, JPH3, TIMM8A, TYROBP, VPS13A (Caudate Atrophy)
PIEZO1 (Genital Edema)
MNX1 (Gastrointestinal Obstruction)
BCHE (Fasciculation, Benign)
MLXIPL (Sucrose Intolerance)
PCSK6 (Functional Laterality; Behavioral manifestations of cerebral dominance in which there is preferential use and superior functioning of either the left or the right side, as in the preferred use of the right hand or right foot. (Experimental Factor Ontology, EFO_0003889))
SLPI (Peri-Menopausal)
CCL2, IL6 (Burn Shock)
IL10, IRF5, SERPING1 (Sle-Like Symptoms)
LRP2, MCF2L (Extrapyramidal Dysarthria)
AVP (Hypovolemic Shock)
GFER, GJA1, PANK2, SGSH, SPAG9 (Knee Stiff)
BGN, DDR2, FGFR1, NPR2, RAB33B, SLC26A2 (Broad Phalanx; Increased side-to-side width of one or more phalanges of the fingers or toes. (Human Phenotype Ontology, HP_0006009))
F11, PTCRA (Patella Baja)
GCG, OXT (Generalized Spasms)
AIFM1 (Large Knee)
MC1R (Pigmentation; The accumulation of pigment in an organism, tissue or cell, either by increased deposition or by increased number of cells. (Gene Ontology, GO_0043473))
RAI1 (Alpha-Eeg)
COL11A1, LMNA, TBCE, ZMPSTE24 (Thin Clavicle)
AKT1, GFAP, NDUFS4, PIK3CA, PTEN (Progressive Macrocephaly; The progressive development of an abnormally large skull. (Human Phenotype Ontology, HP_0004481))
CYP2D6, GCH1, NPY, NTS, PDE8B (Extrapyramidal Rigidity)
ACTG2, LMOD1, MYH11, MYLK, RAD21, SLC35A2 (Decreased Peristalsis)
CSH1, CSH2, ERCC8, HSPA9, IDS, NALCN (Respiration Intermittent)
NEB, TTN (Mitochondrial Depletion)
CDK13, DPAGT1, ERGIC1, SOX9, UBA1 (Skin Dimple)
ADGRE2, AIP, KCNQ2, MBTPS2, RHOH, USP8 (Facial Erythema; Redness of the skin of the face, caused by hyperemia of the capillaries in the lower layers of the skin. (Human Phenotype Ontology, HP_0001041))
ATXN3 (Facial-Lingual Fasciculations; Fasciculations affecting the tongue muscle and the musculature of the face. (Human Phenotype Ontology, HP_0007089))
ALDOB (Transient Aminoaciduria)
CACNB4, CLCN7, PLEKHM1, SOST, TCIRG1 (Optic Atrophy; Xref MGI. (Human Disease Ontology, DOID_5723))

Collection: DisGeNET Gene-Phenotype Associations
